Syntrophomonas wolfei subsp. wolfei str. Goettingen G311: curated Gene Ontology annotations
Source: UniProt-GOA
Evidence codes: EXP inferred from experiment

ketol-acid reductoisomerase activity (molecular function, GO:0004455)
- ilvC (Ketol-acid reductoisomerase (NAD(P)(+))): enables, EXP PMID:25172159

short-chain fatty acyl-CoA dehydrogenase activity (molecular function, GO:0016937)
- Swol_2052 (Butyryl-CoA dehydrogenase Swol_2052): enables, EXP PMID:19648244
- Swol_1933 (Butyryl-CoA dehydrogenase Swol_1933): enables, EXP PMID:19648244

cytoplasm (cellular component, GO:0005737)
- Swol_1936 (Crotonyl-CoA hydratase): located in, EXP PMID:23468890
- etfA (Electron transfer flavoprotein subunit alpha): located in, EXP PMID:23468890
- Swol_1935 (3-hydroxybutyryl-CoA dehydrogenase): located in, EXP PMID:23468890
- Swol_2052: located in, EXP PMID:23468890
- etfB (Electron transfer flavoprotein subunit beta): located in, EXP PMID:23468890
- Swol_1932 (Probable butyrate:acetyl-CoA coenzyme A-transferase): located in, EXP PMID:23468890
- Swol_1934 (Acetyl-CoA acetyltransferase): located in, EXP PMID:23468890
- Swol_1933: located in, EXP PMID:23468890

plasma membrane (cellular component, GO:0005886)
- Swol_0698 (EtfAB:quinone oxidoreductase): located in, EXP PMID:23468890
